Atrial fibrillation
Homo sapiens, Enrichr library PheWeb 2019

Set type: genes mapped to variants associated with a trait
Resource: http://pheweb.sph.umich.edu/

Genes (30):
ALDH1A2, ANKK1, AQP9, ATF3, BRS3, CCDC146, CEP44, CXCL3, EPHA3, MKI67, MTHFD2L, MYO5A, PITX2, PLXNA1, POMT1, PROX1, PRRC2B, ROBO2, RPS6KC1, SALL3, SLC9A9, SST, TACR3, TENM3, TGFB2,
TMEM132C, TRIM61, TTC12, UCK1, ZEB2
